Relations of Homo sapiens SH3BP1 in curated interaction databases, through Pathway Commons

SH3BP1 interacts with ABI2 (IntAct/BioGRID) [PMID 32296183]; ABI3 (IntAct/BioGRID) [PMID 32296183]; ABL1 (IntAct/BioGRID) [PMID 1379745, 17352427]; ARHGAP17 (IntAct/BioGRID) [PMID 28514442, 33961781, 35271311]; ARHGAP44 (IntAct/BioGRID) [PMID 28514442, 32203420, 33961781]; CAPZA1 (BioGRID) [PMID 33961781]; CAPZA2 (IntAct/BioGRID) [PMID 26186194, 28514442, 33961781]; CAPZB (BioGRID) [PMID 33961781, 35271311]; CCDC146 (IntAct/BioGRID) [PMID 32296183]; CCDC86 (BioGRID) [PMID 32203420]; CD2AP (BioGRID) [PMID 20697350, 32203420]; CRBN (BioGRID) [PMID 24292625]; CRK (BioGRID) [PMID 1379745]; EIF6 (BioGRID) [PMID 32203420]; EXOC8 (IntAct/BioGRID) [PMID 28514442, 33961781]; FGA (IntAct/BioGRID) [PMID 32296183]; GNB2 (BioGRID) [PMID 37689310]; HCK (IntAct) [PMID 12029088]; HECW2 (BioGRID) [PMID 24163370]; KXD1 (BioGRID) [PMID 33961781]; MAGEA9 (BioGRID) [PMID 33961781]; MAGEA9B (BioGRID) [PMID 33961781]; NLRP3 (BioGRID) [PMID 26344197]; NLRP4 (BioGRID) [PMID 26344197]; NOP16 (IntAct/BioGRID) [PMID 32203420].
SH3BP1 interacts with PACSIN2 (IntAct/BioGRID) [PMID 32203420]; PLEC (BioGRID) [PMID 32203420]; POT1 (IntAct/BioGRID) [PMID 21044950]; RAC1 (BioGRID) [PMID 32203420]; RPS29 (BioGRID) [PMID 32203420]; SAP18 (IntAct/BioGRID) [PMID 32203420]; SH3KBP1 (IntAct/BioGRID) [PMID 28514442, 31980649, 32203420, 33961781]; SRC (BioGRID) [PMID 1379745]; TERF1 (IntAct/BioGRID) [PMID 21044950]; THRSP (BioGRID) [PMID 33961781]; TIPRL (BioGRID) [PMID 26344197]; TRIP10 (IntAct/BioGRID) [PMID 25416956, 32296183]; TRNT1 (BioGRID) [PMID 26344197]; UBASH3B (BioGRID) [PMID 35831314]; WBP11 (IntAct/BioGRID) [PMID 32203420]; WDR74 (BioGRID) [PMID 32203420]; WIF1 (BioGRID) [PMID 33961781]; ZC3H14 (BioGRID) [PMID 32203420]; ZCCHC9 (IntAct/BioGRID) [PMID 32203420].